# crescentic glomerulonephritis

Organism: Homo sapiens
Source: Harmonizome dataset DISEASES Text-mining Gene-Disease Association Evidence Scores
Set type: disease
Association: gene-disease associations from automated text-mining of biomedical literature
Measurement: association by text-mining

Genes (120):
MPO, PRTN3, EDA, CD79A, ARGLU1, HIKESHI, CCL2, CD68, SYNPO, LYZ, NPHS1, AZU1, PTPRU, CD4, ICAM1, CCL3, LAMP2, TGFB1, CTSG, BPI, FBXL20, NPHS2, LTF, PTPRO, SPP1,
PIGN, SERPINE1, IL1B, COL4A3, NPNT, SLC7A6, CCR5, TNF, VCAM1, FCGR2B, MIF, PCNA, ALG10, JUND, CLDN1, F3, FN1, CLDN7, MMP12, SELP, CCR2, CRP, IL10, MAPK13, BLOC1S4,
ASAP1, SMAD7, BORA, TNFRSF1B, SESN2, C3, RAG1, CCL5, CCR6, CX3CR1, PLXNB1, CRHBP, RND3, FMN2, IL17RA, CCL20, COQ2, IL17A, TMPRSS13, MRC1, MFF, SMAD2, TFPI, ELANE, IFI27,
DDX5, SPG7, BCAM, IL4, CXCL1, IL27RA, HSP90AA1, ICOSLG, LEMD3, SEMA4D, CX3CL1, CXCL2, MDK, THEM5, CD44, SCGB1A1, ITGA4, C1QA, MMP16, PLG, PLAU, NES, PDGFD, C5AR1, TMSB10,
FOXP3, PLA2R1, CCN2, HIF1A, ETS1, CSF1R, PDGFB, MAFB, DDR1, ACE, SPARC, TNFRSF6B, C3AR1, SCG5, BCO1, FMN1, RBMS1, HLA-B, PLAT, F12
